Organism: Mus musculus
Source: RegNetwork

Targets (573):
Trp53inp1, Usp24, Bahd1, Sirt1, Zfp423, Adcy6, Tox3, Rab10, Il23a, Zbtb34, Nrbf2, Ryr2, Fam107b, Runx2, Aldob, Kxd1, Nr3c2, Wdr45, Tpm3, Nectin1, Coro1c, Zfp91, Stk16, Gga2, Akap1,
Szrd1, Epha7, Dbndd2, Atp6v1e2, Aup1, Qrich1, Ezr, Ski, Satb2, Gnaq, Tcf7l1, Ssr3, Hoxc8, Dcun1d3, Spop, Lrrc8d, Slc11a2, Smoc1, Zcchc14, Fbn2, Cav1, Gucd1, Alpl, Tmc2, Dda1,
Ak4, Fnip1, Carmil3, Senp3, Stxbp5, Tomm70a, Npas3, Efemp2, Rps6ka5, Crtac1, Trip12, Ybx2, Ret, Baz2a, Slc37a3, Kif1b, Dlg5, Ankrd27, Fap, Mfsd11, Ccbe1, Sh3kbp1, Lamp1, Hdac9, Cyp4f14,
Avpi1, Igf2bp3, Itgae, Ktn1, Grxcr2, Ap3m1, Igfbp5, Fuz, Ankfy1, Fam168b, Dcaf5, Lrrc59, Dag1, Cpne8, Clec2m, Ywhag, Prpf38b, BC049635, Prrx1, Ppm1k, Tasl, Lrig2, Elavl2, Cntnap1, Crat,
Gnas, Msi2, Acin1, Ccdc190, Chtf8, Ppp1cc, Atxn1l, Triap1, Slc25a11, Camk1d, Scn8a, Dnajc14, Serinc3, Cacng2, Fras1, Mapk1, Frs2, Adtrp, Ube2r2, Ltn1, Angpt1, Tmod3, Slc2a8, Cdh2, Arhgap11a,
Ccer1, Des, Srpk2, Pabir2, Ccpg1, Dbc1, Rbm41, Abca1, Sash1, Csf2, Cacnb1, Ptpn14, Sowahb, Fjx1, Ppp3r1, Grhl1, Kcnj14, Eps8, Mvb12b, Yif1a, Ccdc120, Gpc3, Rreb1, Mllt3, Ncam1,
Clta, Slc16a6, Klc4, Slc49a4, Rab30, Dtx1, Birc6, Acsf2, Fhip1b, Syncrip, Sec61a2, Cdc50a, Glis3, Arcn1, Zeb2os, Ttc17, Arx, Pdcd10, Brd4, Slc17a7, Slc43a1, Abraxas2, Patj, Gpc2, Sobp,
Armcx1, Esrrg, Ncoa7, Aamp, Lcorl, Rnf125, Hoxa3, Mll2, Amotl1, Zdhhc14, Ndst2, Dtx4, Ankrd13a, Ahnak, Dlg1, Efna5, Sec14l3, Esr1, Mtmr4, Rspo3, Glb1l, Vsig8, Mbnl1, Frmd4a, Gpr6,
Mef2a, Ash1l, Kcne3, Taok1, Farp1, Vash2, Spata22, Zfp521, Itpr1, Clmn, Stac3, Ell2, Get4, Nuak1, Snhg11, Cacna2d4, Tenm4, Mbd5, Slc7a2, Chrna2, Med1, Wbp2nl, Abcb10, Zfp362, Rhobtb3,
Lair1, Nptx1, Siglec1, Nrarp, Arrb1, Stat6, Tppp, Sigmar1, Ggt1, Tmem64, Dyrk1a, Zcchc24, Cntnap2, Myoz1, Lpar1, Ppp2r5e, Ephb6, Kcnc3, Nrxn2, Arl8b, Rybp, Rab1, Zc3h7a, Mrps33, Cmas,
Klhl42, Vax2, Sf3b1, Zmynd19, Plk2, Elovl6, Jph3, Camk1, Chd5, Atxn7l3, Plekha6, Hyou1, Tmem44, Hes7, Pnisr, Kcnc4, Pcgf3, Slc25a35, Rnf170, Lrrc57, Mecp2, Lsm5, Hexim1, Caprin1, Ndrg3,
Nbea, Pkp3, Kdm4c, Hook3, Eef1e1, Lin7a, Ctnnbip1, Rragc, Kctd1, Klhl13, Mtcp1, Efnb3, St7, Gabrb3, Nbr1, Ypel2, Has2, Igf2r, Mecom, Ssbp3, Bag3, Chn2, Rnd1, Uba6, Dnajc13,
Lrp2, Zfp36l1, Sh3pxd2a, Cox5a, Bcl11a, Phc3, Eri3, Pip4k2b, Rbfox2, Zfp654, Ubr5, Shc1, Tgfbr2, Kmt5a, Rictor, Dennd5a, Pcgf2, Ccnt2, Arap2, Inpp4a, Enah, Nova1, Plekhf1, Wnk1, Atp8b1,
Gpm6a, Creb1, Prpf19, Sin3a, Gramd2b, Khdrbs3, Zfp367, Cpd, Ttpal, Septin11, Bcl2, Igf1, Jakmip1, Appl1, Eva1c, Ppp1r8, 2010003K11Rik, Luzp1, Sos1, Lats1, Tcf4, Ythdf3, Socs7, Fam117b, Abl2,
Nr3c1, Pcyox1l, Emx2, Aimp2, Cap2, Trim66, Brpf3, Zfp641, Myo10, Gdf5, Zfp282, Pxmp2, Atp2b1, Pgpep1l, Slc4a4, Rab14, Xrcc4, Rnase6, Hmga2, Kdm2a, Tfap2a, Mapre3, Prdm2, Has3, Trpc5,
Arhgef26, Cacna1e, Ptprg, Myo1c, Slf2, Brd8dc, Sec24d, Phlda1, Gxylt2, Ttyh1, Meis1, Atp1b4, Klhl29, Septin3, Pcyt1b, Prkcq, Nfat5, Fbxo44, Ebf2, Mon2, Dcc, Nin, Spmip4, Hcfc1r1, Scml2,
Rab31, Rtkn2, Sprr2d, Hnrnpa2b1, Tanc2, Pigs, Evi2a, Pou5f1, Dvl3, Zfp335, Optc, Kcnc1, Cdk13, Samd5, Ntrk2, Atf2, Mag, Hapln1, Celf3, Six1, Celsr3, Elavl3, Creb3l4, Metap1, Acsl4,
Reep2, Ubn2, Edem1, Mmab, Gm11426, Mlxip, Dcp1a, Dhh, Mapre2, Poli, Hs2st1, Tmc5, Tnrc6b, Rhot1, Rere, Tnik, Pakap, Ssrp1, Zfhx4, Hyal4, Samd4, Rab22a, Neurog1, Phkg2, Mgat3,
Rc3h1, Cyp4f15, Stk35, Gpr101, Rgs8, Ahsa2, Zfp629, Rap2c, Arhgap29, Fubp3, Wac, Adgrg6, Kcnj10, Chp1, Ctdnep1, Gapvd1, Il6ra, Nfatc3, Clmp, Pik3cb, Tgfbrap1, Foxc1, Tal1, Reep1, Tcf12,
Grm1, Med13l, Zeb1, Nsd3, Atf6, Cdc25b, Crtc2, Dnm2, Dlx4, Ptprd, Abcb6, Ca1, Gdnf, Stx8, Fry, Rhebl1, BC037034, Khdrbs1, Ap1s3, Slc23a2, Pum2, Sox11, Muc20, Hycc1, Rbsn,
Lingo4, Znrf3, Hapstr1, Retreg3, Arl5a, Ntm, Fgf18, Onecut2, Tet2, Prdm6, Dnajc7, Ogt, Spryd4, Rps6kc1, Elf2, Fbxl19, Ikzf5, Zswim9, Sprr2h, Mapk4, Taf5, Slc50a1, Plch1, Ap1s1, Pid1,
Aph1a, Rin3, Akip1, Plcb1, Larp4b, Sat2, Gm5084, Srrm4, Sgip1, Ptprj, Zfp784, Rhobtb1, Dusp19, Evc2, Tmub1, Rnf144a, Nufip2, Ptprt, Angptl2, Mmgt1, Sorcs3, Togaram1, Ramp2, Klf3, Serp1,
Creb5, Pkd2l1, Zfhx3, Tigd3, Mta2, Ipo8, Jarid2, Nfia, Pm20d1, Arf6, Ivl, Lmod2, Ccdc9b, Ap2a2, Zfp462, Cdc73, Brd2, Znrf1, Lsamp, Nhsl2, Smim33, Bcl11b, Peak1

Regulator: mmu-miR-211-5p
